Transcription factor: Tgfb1 (transforming growth factor, beta 1)
Species: Mus musculus
Database: TFLink, small-scale evidence

Targets (5):
- Col1a2 (collagen, type I, alpha 2): inferred by curator [TRRUST]; PMID 29087512, 15345715
- Foxp3 (forkhead box P3): inferred by curator [TRRUST]; PMID 19046990, 29087512
- Klf6 (Kruppel-like transcription factor 6): inferred by curator [TRRUST]; PMID 16164628, 29087512
- Mycn (Mycn proto-oncogene, bHLH transcription factor): inferred by curator [TRRUST]; PMID 16931907, 29087512
- Tbx21 (T-box 21): inferred by curator [TRRUST]; PMID 16237056, 29087512
